Synaptic term: trans-synaptic signaling
Species: Homo sapiens
Database: SynGO
GO term: GO:0099537

Annotated genes (5):
- WLS (Wnt ligand secretion mediator): PMID 19837038 (intacttissue, em, confocal, knockout, overexpression, antibody)
- PTPRD (protein tyrosine phosphatase receptor type D): PMID 32347567 (intacttissue, field, wb, knockout)
- EIF4E (eukaryotic translation initiation factor 4E): PMID 22500638 (intacttissue, confocal, generic, knockout)
- PTPRS (protein tyrosine phosphatase receptor type S): PMID 32142410 (intacttissue, patchclamp, field, knockout)
- NRXN3 (neurexin 3): PMID 26030848 (intacttissue, cultneuron, confocal, generic, knockout); PMID 26030848 (intacttissue, cultneuron, confocal, generic, knockout)
